Alsterpaullone
Homo sapiens, DSigDB

Evidence: kinase inhibitor profiling, MRC panel

Targets (4):
- CHEK2 (checkpoint kinase 2): 13.0% of control activity at 1.00uM
- GSK3B (glycogen synthase kinase 3 beta): 3.0% of control activity at 1.00uM
- CDK2 (cyclin dependent kinase 2): 10.0% of control activity at 1.00uM
- PHKA2 (phosphorylase kinase regulatory subunit alpha 2): 11.0% of control activity at 1.00uM
